# hemolytic anemia

Organism: Drosophila melanogaster
Source: Alliance of Genome Resources disease annotations
Evidence codes: IEA electronic annotation

A normocytic anemia that is characterized by the rate of descruction of red blood cells exceeding the rate than they can be made.

Associated genes (12):
- Ak1 (Adenylate kinase 1): implicated via orthology, IEA based on AK1 (Hsa)
- Alas (Aminolevulinate synthase): marker via orthology, IEA based on Alas2 (Rno)
- CG7140 (uncharacterized protein): implicated via orthology, IEA based on g6pd (Dre)
- CG8891 (uncharacterized protein): implicated via orthology, IEA based on ITPA (Hsa)
- CG9961 (uncharacterized protein): implicated via orthology, IEA based on PGK1 (Hsa)
- Gclc (Glutamate-cysteine ligase catalytic subunit): implicated via orthology, IEA based on GCLC (Hsa)
- Gpxl (Glutathione peroxidase-like): implicated via orthology, IEA based on GPX1 (Hsa)
- Ho (Heme oxygenase): implicated via orthology, IEA based on HMOX1 (Hsa)
- Mcr (Macroglobulin complement-related): implicated via orthology, IEA based on A2m (Rno)
- Pgk (Phosphoglycerate kinase): implicated via orthology, IEA based on PGK1 (Hsa)
- Rh50 (Rh50): implicated via orthology, IEA based on RHAG (Hsa)
- Zw (Zwischenferment): implicated via orthology, IEA based on g6pd (Dre)

Further genes annotated to more specific terms (66):
Ae2, alpha-Man-IIa, alpha-Spec, Ank, beta-Spec, CG12713, CG2964, CG34355, CG4301, CG5902, CG5946, CG7069, CG7362, CG7560, CG9095, CG9981, cN-IIIB, cora, Cortactin, Cph, Cyp18a1, Cyp303a1, Cyp304a1, Cyp305a1, Cyt-b5,
dia, dlt, Eph, GATAd, glob1, Gss1, Gss2, GstT1, GstT2, GstT3, GstT4, Hasp, HBS1, Hex-A, Hex-C, Hex-t2, Hmbs, hts, knk, LBR, Lpin, Ndae1, Nos, pav, Pbgs,
Pgi, Piezo, PIG-A, PIG-T, PPP1R15, Pu, PyK, Pzl, RacGAP84C, Sec23, Snmp1, Snmp2, srp, Tpi, tum, XNP

Identifier: DOID:583
Parent terms: is a normocytic anemia
Child terms with annotated genes: Rh deficiency syndrome (1); hemolytic-uremic syndrome (6); hemoglobinuria (2); congenital hemolytic anemia (67)
